GO term: noradrenergic neuron fate commitment
Species: Gallus gallus
Database: Gene Ontology annotations
Description: The process in which the developmental fate of a cell becomes restricted such that it will develop into a noradrenergic neuron.
Identifier: GO:0003359
Synonyms: norepinephrine secreting neuron fate commitment
Parent terms: is a neuron fate commitment; part of noradrenergic neuron differentiation
Aspect: biological process
Evidence codes: IEA electronic annotation

Genes annotated directly (1):
- ASCL1 (achaete-scute family bHLH transcription factor 1): involved in, IEA
